Disease: Boucher-Neuhauser syndrome
Species: Homo sapiens
Database: Alliance of Genome Resources disease annotations
Description: A syndrome characterized by spinocerebellar ataxia, hypogonadotropic hypogonadism, and chorioretinal dystrophy that has material basis in homozygous or compound heterozygous mutation in PNPLA6 on 19p13.2.
Identifier: DOID:0111265
Synonyms: ataxia-hypogonadism-choroidal dystrophy syndrome; BNHS; chorioretinal dystrophy, spinocerebellar ataxia, and hypogonadotropic hypogonadism
Parent terms: is a autosomal recessive disease; is a hypogonadism; is a syndrome; is a fundus dystrophy; is a Spinocerebellar Ataxias
Evidence codes: IAGP association of genotype and phenotype; IEA electronic annotation

Associated genes (2):
- PNPLA6 (patatin like domain 6, lysophospholipase): implicated, IAGP | implicated via orthology, IEA based on sws (Dme)
- PNPLA7 (patatin like domain 7, lysophospholipase): implicated via orthology, IEA based on sws (Dme)
